Compound: MDL 28170
Species: Homo sapiens
Database: Probes & Drugs

Targets (4):
- CAPN1 (calpain 1): biochemical pActivity 7.0
- CAPN2 (calpain 2): biochemical pActivity 6.82
- CTSB (cathepsin B): biochemical pActivity 7.02
- CTSL (cathepsin L): biochemical pActivity 8.51
